# prostatic hypertrophy

Organism: Mus musculus
Source: Alliance of Genome Resources disease annotations
Evidence codes: IEA electronic annotation

Increase in constituent cells in the PROSTATE, leading to enlargement of the organ (hypertrophy) and adverse impact on the lower urinary tract function. This can be caused by increased rate of cell proliferation, reduced rate of cell death, or both.

Associated genes (28):
- Pdgfd (platelet-derived growth factor, D polypeptide): implicated via orthology, IEA based on PDGFD (Hsa)
- Igf1r (insulin-like growth factor I receptor): marker via orthology, IEA based on IGF1R (Hsa)
- Fgf7 (fibroblast growth factor 7): marker via orthology, IEA based on FGF7 (Hsa)
- Trp73 (transformation related protein 73): marker via orthology, IEA based on TP73 (Hsa)
- Bad (BCL2-associated agonist of cell death): marker via orthology, IEA based on BAD (Hsa)
- Fgf8 (fibroblast growth factor 8): marker via orthology, IEA based on FGF8 (Hsa)
- Gstp1 (glutathione S-transferase, pi 1): marker via orthology, IEA based on Gstp1 (Rno)
- Ptgs2 (prostaglandin-endoperoxide synthase 2): marker via orthology, IEA based on PTGS2 (Hsa)
- Fadd (Fas associated via death domain): implicated via orthology, IEA based on Fadd (Rno)
- Srd5a1 (steroid 5 alpha-reductase 1): implicated via orthology, IEA based on SRD5A1 (Hsa)
- Pdgfb (platelet derived growth factor subunit B): implicated via orthology, IEA based on PDGFB (Hsa)
- Gnrh1 (gonadotropin releasing hormone 1): implicated via orthology, IEA based on Gnrh1 (Rno)
- Clu (clusterin): marker via orthology, IEA based on Clu (Rno)
- Gstp2 (glutathione S-transferase, pi 2): marker via orthology, IEA based on Gstp1 (Rno)
- Esr1 (estrogen receptor 1 (alpha)): implicated via orthology, IEA based on Esr1 (Rno)
- Casp1 (caspase 1): marker via orthology, IEA based on CASP1 (Hsa)
- Kdr (kinase insert domain protein receptor): marker via orthology, IEA based on Kdr (Rno)
- Il5 (interleukin 5): marker via orthology, IEA based on Il5 (Rno)
- Nme2 (NME/NM23 nucleoside diphosphate kinase 2): marker via orthology, IEA based on NME2 (Hsa)
- Il13 (interleukin 13): marker via orthology, IEA based on Il13 (Rno)
- Ar (androgen receptor): implicated via orthology, IEA based on Ar (Rno)
- Il3 (interleukin 3): marker via orthology, IEA based on Il3 (Rno)
- Cdk4 (cyclin dependent kinase 4): marker via orthology, IEA based on Cdk4 (Rno)
- Casp6 (caspase 6): marker via orthology, IEA based on CASP6 (Hsa)
- Rela (Rela proto-oncogene, NFKB subunit): marker via orthology, IEA based on RELA (Hsa)
- Cftr (CF transmembrane conductance regulator): marker via orthology, IEA based on CFTR (Hsa)
- Myc (Myc proto-oncogene, bHLH transcription factor): implicated via orthology, IEA based on Myc (Rno)
- Ghrh (growth hormone releasing hormone): implicated via orthology, IEA based on Ghrh (Rno)

Identifier: DOID:11132
Synonyms: benign prostatic hyperplasia; benign prostatic hypertrophy; prostatic hyperplasia
Parent terms: is a prostate disease
